Set: MOLT4
Species: Homo sapiens
Database: Harmonizome dataset CCLE Cell Line Gene Expression Profiles
Set type: cell line
Association: gene-cell line associations by differential expression of gene across cell lines
Measurement: gene expression by microarray

High expression (698):
CASC15, BCORP1, NINJ2, USP49, CELA3A, ZNF354C, GRAP2, ZNF154, EXOSC9, SGO1, LATS1, PHF5A, H1-3, ZNF3, DHX35, MRPL2, SNRPF, SIVA1, EWSR1, NDST3, CD1E, CD3G, PLK4, ZNHIT3, LARP7,
NLE1, NREP, SKA3, CENPW, ZAP70, NSMCE4A, MAGOH, ZNF549, ADA, NRDE2, MED28, RBL1, POLR1H, RBX1, CASP2, ASF1A, FBXO25, ICE2, CD3D, IL4, LOC100505920, CD1B, CCR9, KRTAP4-11, ALDH1A2,
SH2D1A, ELP6, GPR174, PCIF1, PRIM2, RHOH, LPAR6, CWF19L1, WDR6, THAP9, SSBP1, GTF2H4, NDUFB6, OTUD4, ERCC8, AFG3L1P, ZNF22, ZNF510, PPIH, C9orf78, ZBTB49, ARHGAP19-SLIT1, CD1A, IKZF1, ARFRP1,
LYRM4, ESCO2, COPS4, RBM45, MGC16142, CTDSPL2, SRSF3, SMARCAD1, PDSS1, ZNF583, TBCD, ECHDC1, G3BP2, CD1C, HNRNPCL1, PPP4R2, RWDD1, TAS2R50, NCAPH2, LIN54, CEP85L, LY6G5B, RAD51D, TRBC2, RAP1GDS1,
LZTFL1, ZGRF1, LRTM3, SIX6, ZNF480, DNAH17, TSHR, THEMIS, MPHOSPH9, SNRNP48, NOL12, TENM1, ZCCHC4, PSMA3, HIKESHI, CCNA2, CNOT9, LEF1, ISY1, ZNF85, ATP6AP1L, C17orf67, RCBTB2, RPP30, MRPS18C,
ZKSCAN8, RNASEH2B, IL2, NKAIN4, GIMAP1, ZNF346, POLE2, SHQ1, TCF7, TRAT1, NDUFA2, TASP1, ABT1, MAT2A, GTF3C3, SAAL1, LCK, SNRPD2, TPRKB, XRCC2, ZNF184, CD247, ANAPC10, NDUFAF5, CDPF1,
SDAD1, MKS1, LOC286177, LSM6, PRMT7, FAM76A, UBASH3A, OGN, LCT, GIMAP7, LOC100507600, ITGB3BP, TRA2B, DNAJC8, TRDMT1, CCDC167, IFT56, CEP78, SRBD1, TXLNGY, NEDD1, RBM33, HPF1, XRCC3, ZNF71,
LOC728743, NOAZFP, PRPF18, NFYA, CFTR, CASP6, UMODL1, NDUFB8, CENPM, EXOG, H4C3, OMD, LZIC, SNHG15, LIG4, MAD2L2, CCDC61, YWHAH-AS1, PAGE5, GMNN, GIMAP2, TRAF3IP2-AS1, MRPL42, SCAI, LDLRAD4,
H1-4, DSN1, USP16, KIF15, LINC02693, KIF22, DHX9, CHEK1, GADD45GIP1, ADGRG4, TFDP2, NEU3, CDK6, TRMT2B, DENND2D, SMIM43, WDR33, ARL16, C21orf58, NEK1, NXT1, CYMP, CDADC1, LRR1, TTI2,
GPANK1, MMAA, CD1D, PTTG2, ZNF428, GPALPP1, EIF1AY, MROH9, CDKN2D, GIMAP6, POLR2F, ZNF134, THYN1, GP5, ZNF493, TRAV25, LSM7, EHMT2, TOX, PCLAF, RUNX1-IT1, ATP5MF, RAD51C, AMD1, FAM209B,
ALKBH3, NOTCH1, CMTM1, ZNF43, MED6, ITGA4, PSMA6, TNRC6C, ARFGAP1, ADGRF3, ZNF614, ITM2A, ACTR5, LIG3, RB1, ZNF675, CWC15, ING5, NDUFA13, IGHV4-34, NGDN, ZNF107, EPM2A, RRP7A, ZC3H12B,
ALYREF, RIOK1, LOC100505501, ZNF586, WDR89, ATAD5, RBM14, FYB1, CD2, ZNF273, DDX3Y, ELP5, CCDC66, PLCG1, BDH2, SSH2, RECQL5, CD8B, RAG1, PVRIG, ZNF100, TRAIP, STAT5A, CFAP20, KNL1,
MRPL23, ZMAT2, ANAPC15, ZNF767P, NKX3-1, PDS5A, TOP3B, RSAD1, C14orf39, ZNF37A, GNB1L, GNMT, SF3B5, ANAPC4, SRSF10, MRPL1, GPR22, ARMH1, MED4, MND1, DCAF15, ZNF576, ZMAT5, GLYR1, HNRNPH1,
TIPIN, ICOS, PPP2R3C, CARMIL2, ZFP1, HMGB3P1, SHLD1, ZNF567, LSM4, CHD1, MAL, TADA2A, LSM2, ZSCAN2, DEFB119, IQCC, POT1, SMG9, PSPC1, AARSD1, GIN1, SVOPL, LDAH, ITK, LSM3,
NSD2, SRRT, SRPK2, FAAP24, ZNF169, HENMT1, ZSCAN25, PET100, RCC1, ARMC8, MCM7, METTL14, PMS2P1, LAT, AP4M1, USP20, CCDC138, CD3E, MRPL11, PRPF38A, MITD1, LOC100506675, NDUFB2, EBLN2, OPALIN,
CZIB, DPH5, ZNF496, IMMP1L, SLIT1, UBE2V2, CHI3L2, SEPSECS, H3C7, RHOU, NANP, NOP56, NAP1L4, ZCCHC10, HEMK1, RTRAF, NMRAL1, MRPL27, CACTIN, SLC25A26, SENP1, SNRPB, ITFG2, KCNRG, HSF2,
PLCL1, C17orf75, NUP50, ZNF569, MED12L, LDHB, CHCHD3, CD8A, ZNF212, GNG2, CEP128, RALY, NFYB, INTS12, KATNA1, FAM169BP, RGL4, BCLAF1, DNTT, ZNRF1, LINC01547, PDE6H, NDUFS3, DDX50, ABCG8,
NUP43, ZNF93, GUK1, HNRNPDL, ATG4D, PDE6B, YEATS4, TMEM259, ENPEP, RAG2, RAB28, PRSS37, HHIP, ZNF280D, DCAF1, RGMA, RANGRF, WDCP, LINC00342, MRPL18, HSPA14, CNOT7, FAM209A, ZNF682, IDH3B,
ROCK1, MRPL12, ARMC12, MOCS1, MYO7B, FRG1, CD6, ZNF671, CD5, GNL3, ING3, ZKSCAN5, LOC100130503, TRBV7-3, KLHL11, ZNF92, DMRTC2, USE1, MIR29C, URM1, SUPT4H1, VRK1, BNIP1, CARHSP1, CDK1,
SNHG11, ZBTB17, MFHAS1, OARD1, GNA15, CDC45, DNAJC7, CEP43, TMIGD2, HDAC4, PGBD1, ZNF445, KLF12, ZNF547, ZNF347, PDE7A, FANCI, BRD7P3, POLG2, TUBB, TTC28-AS1, NUP58, CCDC25, NAA16, TBC1D10C,
BCL11B, COX11, ZSCAN32, EXO5, DDX51, MAPK14, TUSC2, CAPN10, NDUFB4, ZNF461, RAD54L, TAF6L, RNF168, ZNF286A, DCAF16, P2RY12, GAR1, ARPP21, GRAP, RASA2, LOC100128361, SRSF1, ZNF266, UPRT, ZNF391,
HBS1L, TEX30, NOP53, RPF2, POLR2J, OR1F2P, SMC2, LRRC37B, DHX15, PPWD1, RAD18, TTF1, FCN1, TSPAN7, MED18, ALKBH4, GDF10, NEIL3, ZNF202, MPND, FNBP4, GTPBP10, CDC40, ANXA2R, RIF1,
SNRPC, ZNF512B, GTF3A, SERHL2, PTP4A2, RUNX1, PIGY, ESF1, ZNF22-AS1, MTNAP1, PRKCH, MRPS33, DNA2, ACP1, MAPDA, TATDN2, CENPU, NCOA5, ASB3, CXorf65, ZNF10, WWOX, IGHV1-69, EIF2B3, ERG,
BCCIP, SIKE1, NUBP2, COPS5, RFXAP, DEF6, ABHD17B, WNT1, MPHOSPH6, NOL11, BUD13, USP44, NDUFA6, FANCG, RBM48, FIRRM, MDFI, ABCB8, BRIP1, FAAP100, ZNF26, CASD1, EFCAB5, ZNF439, SRSF2,
SPC25, DSCC1, PEX5L, HELLS, RWDD3, TAL1, TGS1, UBTF, ZNF519, ESD, ZNF101, IFT52, CRLF3, CWC27, ARHGAP15, CHAF1A, NR2C1, LIMS2, PDRG1, INTS14, MRPL51, CENPO, TMEM160, N4BP2, TBL1Y,
MCUB, ADAMTS17, CD47, MED20, SEPTIN1, SAYSD1, H3C11, HNRNPC, CRACR2A, WDR59, ARMC6, VPREB1, PRPF31, PAICS, XRCC5, OCLM, SLA2, PRKCQ, LOC100147773, EXOSC3, ZGPAT, CRLS1, LRRC70, NDUFAF4, NSMAF,
PAXBP1, IKZF2, MYL4, ZNF287, POLR2G, MRFAP1L1, CCNE2, PRP4K, SMIM26, BUB1, KANSL2, CHCHD1, FAM76B, PCGF3, RRM1, GINS1, HS3ST4, DTYMK, ABHD18, TRPC4AP, POLDIP3, CEP57L1, CD84, C19orf48P, MRPL57,
TRMT10A, CASP3, UXT, VCF2, MTF2, IBA57, HOMER1, GLMN, RFESD, POLE, ROMO1, ZNF416, ZNF891, VBP1, UBE2D3, ANKFN1, TRAPPC11, KPNA5, TTTY10, ZFP82, RAD9A, CDKN2AIP, ZKSCAN4

Low expression (261):
MGAT4B, KDELR2, GNS, MCCC2, ISOC2, HLA-DPB1, RAC1, DPY19L1, PDXK, FCHO2, PODN, C11orf24, KANK2, DEPDC1, KRTAP2-1, PRELID3A, HOXA-AS3, GOLIM4, COLCA1, PHTF1, TAS2R16, TBK1, SNX14, CD63, VEGFA,
ANTKMT, MAPK12, ACER3, NPC1, PLXNB2, ARHGEF10L, SMR3B, UEVLD, ECI1, PTMS, ATG9A, SELENON, DNAH5, P3H4, NCSTN, TPCN1, EIF2AK1, CD151, RASAL2, ST7, BICRAL, NAGLU, ERMP1, VPS37C, LOC100505938,
PLOD3, ECPAS, ALDH3A2, NUDCD3, RXRA, NUDT19, CNIH2, AGPAT3, PAWR, DPCD, MPST, SPOPL, MYO1C, LOC81691, CCPG1, RNPEP, EVI5, GRINA, TMEM140, AGRN, LEPROT, ACTN4, BCL2L2, TRIO, CMTM4,
KNCN, FUCA2, SRD5A1, CLCC1, TSPO, AMN1, INSM1, KIF16B, TST, SHPK, CBR1, LRRC49, ALDH1B1, SMOC2, SPATA20, RIPK2, ADCY6, NFKB1, AK1, TMEM106B, UCA1, LGALS1, TBC1D12, MUC5AC, DUSP15,
SERTAD3, NFKBIZ, ZIC5, TRAK1, APLP2, MSRA, TAAR1, NPTN, RAMP2, WDFY1, CAST, DYNLT1, LMNA, RTL8C, ZYX, MITF, OTUD7B, FCRLB, SYVN1, LRRC3, TMEM169, PNRC1, TP53INP2, SLC25A13, MGAT5,
TTC38, ABCB4, BCL9L, HADHB, PRCP, HABP4, NSMF, STX3, SLC50A1, ST7-AS2, FAM174A, APOBEC3A, EEF2K, CPN1, TSPAN18, ARHGEF12, G6PC3, ACADVL, DYNLT3, SLC26A8, LOC100506368, ADAM15, KLHL2, C1QA, LELP1,
NUDT16, PTPN12, PDXDC1, KLHL36, CABLES1, GRN, SMR3A, LAMC1, TCTN1, PRKAR2A, CLIP2, LOC100631378, LZTS2, IGSF1, SLC7A10, LRP10, BICC1, SKI, RHBDF2, SLC17A5, PLP2, ATP6AP1, SCARB2, TFE3, S100A13,
CHD3, ERI2, DHX32, NEXN-AS1, ZBTB47, ZSCAN9, HCRTR1, ARHGAP18, BFSP1, CST3, SCML1, NOL3, LY6G6D, LITAF, TOR1AIP2, MINDY1, RALB, DRC12, COPG1, CCDC50, BPIFB2, NUDT14, SIAE, GYG1, EYA1,
EFNA5, RAI1, IGF2-AS, ABHD4, MICALL1, HAPLN3, ZNF615, SUOX, DTD1, CHRNB4, KLF10, GORASP1, TLR6, LRP11, GARRE1, FAM110D, TMEM64, HDAC11, MEGF8, BEST2, RAB11FIP5, SKAP1, SMAD5, AHR, H2BC21,
WIPI2, TACC2, GNG12, SLC66A1, FBXO22, CASKIN1, KRT25, PEX11A, RRBP1, UGGT2, GNA12, ASNS, EPN2, MMP20, SUN1, RHOQ, PON2, P4HA2, PTPN18, LRIF1, CDH18, TNS3, ALG2, SMAD7, KRTCAP2,
PKM, BMPR2, CCDC24, CORO1C, PTPN23, CD276, EPS8, PPP3CA-DT, RARA, HLA-DQB2, RRAS
